Organism: Homo sapiens
Source: PanglaoDB
Organ: Vasculature
Germ layer: Mesoderm

Other markers (16):
GFAP ALCAM SLC38A3 SLC13A4 TNFRSF19 SLC23A2 GPR37L1 LEF1 FOXF2 FOXL2 ZIC3 ABCG2 FOXQ1 TNFRSF21 SLC19A1 PPARD

Cell type: Endothelial cells (blood brain barrier)
